Phenotype: sensitive to Cutin-1
Species: Schizosaccharomyces pombe
Database: PomBase single-locus phenotype annotations
Description: A phenotype observed in the vegetative growth phase of the life cycle in which cells show increased sensitivity to Cutin-1 (N-carbamoyl-2-(triphenyl-lambda-5-phosphanylidene)acetamide). Cells stop growing (and may die) at a concentration of Cutin-1 that allows wild type cells to grow.
Identifier: FYPO:0005712
Synonyms: hypersensitive to Cutin-1; sensitive to Cutin-1 during vegetative growth; sensitive to N-carbamoyl-2-(triphenyl-lambda-5-phosphanylidene)acetamide
Parent terms: is a increased sensitivity to chemical during vegetative growth

Genes whose perturbation gives this phenotype (1):
- cut3 (condensin complex SMC subunit Smc4): cut3-477 (amino_acid_mutation, Knockdown, microscopy) PMID:26869222
